Hapln1
Mus musculus, miEAA, miRTarBase mature

microRNAs (4):
mmu-miR-1192 mmu-miR-3970 mmu-miR-495-3p mmu-miR-9-5p
